Disease: female breast cancer
Species: Mus musculus
Database: Alliance of Genome Resources disease annotations
Description: A breast cancer that develops from breast tissue in females.
Identifier: DOID:0050671
Parent terms: is a breast cancer
Child terms with annotated genes: female breast carcinoma (1)
Evidence codes: IEA electronic annotation

Associated genes (8):
- Polh (polymerase (DNA directed), eta (RAD 30 related)): implicated via orthology, IEA based on POLH (Hsa)
- Ctcf (CCCTC-binding factor): implicated via orthology, IEA based on CTCF (Hsa)
- Mast1 (microtubule associated serine/threonine kinase 1): implicated via orthology, IEA based on MAST1 (Hsa)
- Fanci (Fanconi anemia, complementation group I): implicated via orthology, IEA based on FANCI (Hsa)
- Palb2 (partner and localizer of BRCA2): implicated via orthology, IEA based on PALB2 (Hsa)
- Atm (ataxia telangiectasia mutated): implicated via orthology, IEA based on ATM (Hsa)
- Chek2 (checkpoint kinase 2): implicated via orthology, IEA based on CHEK2 (Hsa)
- Rtel1 (regulator of telomere elongation helicase 1): implicated via orthology, IEA based on RTEL1 (Hsa)

Further genes annotated to more specific terms (1):
- Fgfr2 (fibroblast growth factor receptor 2)
